Organism: Bos taurus
Source: Gene Ontology annotations
Aspect: biological process
Evidence codes: IBA biological aspect of ancestor; IEA electronic annotation; ISS sequence or structural similarity

Genes annotated directly (6):
- LRRC8B (leucine rich repeat containing 8 VRAC subunit B): involved in, IBA
- LRRC8C (leucine rich repeat containing 8 VRAC subunit C): involved in, ISS; IBA; IEA
- LRRC8E (leucine rich repeat containing 8 VRAC subunit E): involved in, IBA; IEA
- SHOC2 (SHOC2 leucine rich repeat scaffold protein): involved in, IBA
- SLC19A1 (solute carrier family 19 member 1): involved in, IEA
- SLC46A2 (solute carrier family 46 member 2): involved in, IEA

GO term: cyclic-GMP-AMP transmembrane import across plasma membrane
The directed movement of cyclic-GMP-AMP from outside of a cell, across the plasma membrane and into the cytosol.
Identifier: GO:0140361
Parent terms: is a purine ribonucleotide transport; is a adenine nucleotide transport; is a cyclic nucleotide transport; is a import across plasma membrane; is a guanine nucleotide transmembrane transport
